Organism: Rattus norvegicus
Source: Gene Ontology annotations
Aspect: biological process
Evidence codes: IEA electronic annotation; IMP mutant phenotype; ISO sequence orthology; ISS sequence or structural similarity

Genes annotated directly (7):
- Sik1 (salt-inducible kinase 1): involved in, IEA; ISO
- Ptrh2 (peptidyl-tRNA hydrolase 2): involved in, ISO
- Chek2 (checkpoint kinase 2): involved in, IMP PMID:21834075
- Tle5 (TLE family member 5, transcriptional modulator): involved in, ISO
- Brms1: involved in, ISS; IEA; ISO
- Cryba1 (crystallin, beta A1): involved in, IMP PMID:21993393
- Mybbp1a (MYB binding protein 1a): involved in, ISO

GO term: positive regulation of anoikis
Any process that activates or increases the frequency, rate or extent of anoikis.
Identifier: GO:2000210
Synonyms: positive regulation of detachment induced cell death; positive regulation of suspension induced apoptosis
Parent terms: is a positive regulation of apoptotic process; is a regulation of anoikis
Regulates: positively regulates anoikis
